Organism: Homo sapiens
Source: Harmonizome dataset GO Biological Process Annotations
Set type: biological process
Association: gene-biological process associations from curated gene annotations
Measurement: association by literature curation

Genes (9):
- SERINC1 (serine incorporator 1)
- SLC7A10 (solute carrier family 7 member 10)
- SERINC2 (serine incorporator 2)
- SLC1A5 (solute carrier family 1 member 5)
- SERINC5 (serine incorporator 5)
- SLC38A7 (solute carrier family 38 member 7)
- NFKBIE (NFKB inhibitor epsilon)
- SERINC3 (serine incorporator 3)
- SLC1A4 (solute carrier family 1 member 4)

Gene list: serine transport
The directed movement of L-serine, 2-amino-3-hydroxypropanoic acid, into, out of or within a cell, or between cells, by means of some agent such as a transporter or pore. (Gene Ontology, GO_0032329)
Link: http://amigo.geneontology.org/amigo/term/GO:0032329
